# YBX3 (Y-box binding protein 3)

Organism: Homo sapiens
Source: ChEA3 tissue library, retina
Content: genes co-expressed with the factor in samples of this tissue

Co-expressed genes (300):
COX7A1, SERPINB1, KDF1, TRNP1, GAREM1, TPRG1L, NRTN, DTNBP1, ADIRF, PINK1, RDH8, BHLHE41, TRAC, TBC1D10A, NCF1C, RTBDN, NBL1, BCL6, HCST, TOB1, ARID5A, SAXO5, MT3, CBX4, CEBPD,
C19orf81, SDR16C5, NR1D1, DEFB119, LIN7B, RPS19BP1, UBE2QL1, F13A1, IGHV1-46, SUSD6, FYCO1, NDNF, CHMP3, STAC2, GPX3, MT1X, NUDC, BORCS6, PHYHIP, IDH3A, IL6ST, ZNF787, CFAP77, PDE6G, ADIPOR1,
ZNF467, COBLL1, C1orf115, PFKP, USP2, MARCHF9, RNF6, HAGH, ESPN, SNCB, EML2, SAMD8, TCEAL3, EFHD1, STK35, SEPTIN1, MYL4, MEF2D, SLC41A1, YPEL3, CLMB, GNAZ, LMOD1, PKP1, BBOF1,
PODXL, ADRB1, MEF2C, HK1, RCAN2, MAP4K1, KLF16, VDAC1, MAP1LC3A, DEFB1, TRAJ49, UBE2M, GUCA1C, PNMA5, GNG13, WNT6, ASPHD2, VOPP1, GRTP1, NEURL1, SLMAP, OPN1MW2, CTD-2026G22.1, LCMT2, JAKMIP1,
PACSIN2, ABHD17C, IFI6, AGT, TSHZ1, TUBA4A, SPINK4, SLC2A3, MESP1, SLC25A4, ABHD8, SPEF1, DYM, FAAH2, BICDL1, CDIPTOSP, RHCG, PPP3CC, C2CD2, MFGE8, RP11-734C14.2, CDC73, PRCD, INAFM1, TMOD1,
DRD4, OSBPL2, NXNL1, GPI, ARL8B, DDRGK1, TTLL5, PRIMA1, IGLV8-61, COXFA4L2, ANKRD33, CLCNKA, HCN1, PER1, IL13RA1, REEP6, PIAS4, UBAP1, RDH12, TMEM176B, TMEM127, PLEKHB1, C1QL1, CFC1, KRI1,
POU6F1, IDI2, CD14, VTN, SLC6A9, LRTM1, EDN3, IQGAP2, GPR137B, BEX5, CHCHD10, VPS37C, MID2, AKAP12, PRKCA, GOLGA1, CIPC, ABHD6, FAM117A, TAFA3, HPRT1, IFI27L2, EIF4E1B, RP11-404G16.2, MBNL2,
TOB2, AKNA, ALPL, RP11-358N4.3, SPAG7, RP11-169I9.2, HSPB6, SELENOK, DNAJC16, CDS1, GLOD5, RTN4RL1, MAK, RNF19B, DEPP1, ESRRB, MXRA7, LRIT2, COX5B, PIP5K1B, ATP11A, PLCD4, IFNGR1, EFR3A, RETREG3,
NME1-NME2, KCNB1, HIGD1B, ATXN1, RASGRF1, OSBP2, GABARAPL1, PEBP4, ZNF385A, FEV, DIRAS3, ATP6V1E1, NIM1K, STUB1, MTATP6P1, OR13J1, SNTB2, KIF16B, LGALSL, MCUR1, PLA2G4C, CDK5R2, RGS9BP, DNAJA4, SDHAF1,
PDCD4, TUSC2, SMIM29, TLE5, CABP4, SLC32A1, POLE4, HIVEP2, GNAT1, MPC2, SYNDIG1L, LSM12, ARL3, NEBL, LBHD1, DEDD2, GLB1L2, RP1L1, FBXW4, WNK2, KCNJ14, TSPYL2, MNDA, FBXL15, ATP6V0C,
ZDHHC5, SPRYD3, TCEAL6, PKIG, PITPNM2, KRT223P, CBX7, GABRR1, DSCAML1, CDIP1, SLCO1C1, CRTC3, TRGC2, TESK2, FIMP1, PPP1R7, RP5-1187M17.10, GNB5, ARR3, NXPH3, RNF187, RP5-1121H13.1, MON1B, TSPAN7, NR4A1,
CYB5D1, SLC17A7, BCKDHA, OPN1MW3, FXR2, WBP2, CALY, ROM1, RASGRP1, LPCAT1, STXBP1, COX17, RAI2, PPM1H, ATG13, TLCD2, RTP5, TCEAL2, FEM1C, SLN, WDR54, SLC24A1, PRRT1, SLC15A4, ATF4
